# penile benign neoplasm

Organism: Homo sapiens
Source: Rat Genome Database disease ontology annotations
Evidence codes: IEP expression pattern

Genes annotated directly (3):
- CCND1 (cyclin D1): IEP PMID:17695500
- PTGES (prostaglandin E synthase): IEP PMID:14871981
- TOP2A (DNA topoisomerase II alpha): severity, IEP PMID:18489530

Identifier: DOID:11624
Parent terms: is a male reproductive organ benign neoplasm; is a Penile Neoplasms
